# plastid localization

Organism: Arabidopsis thaliana
Source: Gene Ontology annotations
Aspect: biological process
Evidence codes: IMP mutant phenotype

Any process in which a plastid is transported to, and/or maintained in, a specific location within the cell.

Genes annotated directly (1):
- RFC3: acts upstream of or within, IMP PMID:29367414

Further genes annotated to more specific terms (35):
AT1G01320, AT1G12150, AT1G15290, AT1G45545, AT1G58070, AT1G64500, AT2G38370, AT2G40480, AT3G13190, AT3G49970, AT3G51720, AT3G56270, AT4G17210, AT4G28080, AT4G33390, AT5G20610, AT5G42880, AT5G55860, AT5G67385, CHUP1, FKF1, FTSZ1-1, JAC1, KAC1, KAC2,
NOXY38, PHOT1, PHOT2, PMI1, PMI15, PMI2, PP2A-2, RPT2, TOC34, WEB1

Identifier: GO:0051644
Synonyms: establishment and maintenance of plastid localization; plastid localisation
Parent terms: is a organelle localization
Child terms with annotated genes: chloroplast localization (35); establishment of plastid localization (30)
